Set: Ribonuclease A, active site
Species: Homo sapiens
Database: Harmonizome dataset InterPro Predicted Protein Domain Annotations
Link: https://www.ebi.ac.uk/interpro/entry/IPR023411
Set type: protein domain
Association: protein-protein domain associations by sequence similarity to domain signatures
Measurement: association by computational motif search

Genes (8):
RNASE6, RNASE2, RNASE3, RNASE7, RNASE8, RNASE1, ANG, RNASE4
